# Cortical actin cytoskeleton

Organism: Homo sapiens
Source: Enrichr library Jensen COMPARTMENTS
Set type: proteins located in a subcellular compartment
Resource: http://compartments.jensenlab.org/

Genes (48):
- SPTBN4 (spectrin beta, non-erythrocytic 4)
- CAP2 (cyclase associated actin cytoskeleton regulatory protein 2)
- NF2 (NF2, moesin-ezrin-radixin like (MERLIN) tumor suppressor)
- MLPH (melanophilin)
- EEF1A1 (eukaryotic translation elongation factor 1 alpha 1)
- HFE (homeostatic iron regulator)
- KNCN (kinocilin)
- CAP1 (cyclase associated actin cytoskeleton regulatory protein 1)
- KRT19 (keratin 19)
- VCL (vinculin)
- MAEA (macrophage erythroblast attacher, E3 ubiquitin ligase)
- DLC1 (DLC1 Rho GTPase activating protein)
- SPTBN5 (spectrin beta, non-erythrocytic 5)
- SHROOM4 (shroom family member 4)
- ACTN2 (actinin alpha 2)
- ACTR2 (actin related protein 2)
- MTSS2 (MTSS I-BAR domain containing 2)
- CORO1A (coronin 1A)
- EPB41L2 (erythrocyte membrane protein band 4.1 like 2)
- SPTAN1 (spectrin alpha, non-erythrocytic 1)
- RDX (radixin)
- PLEKHH2 (pleckstrin homology, MyTH4 and FERM domain containing H2)
- SPTBN2 (spectrin beta, non-erythrocytic 2)
- SPTA1 (spectrin alpha, erythrocytic 1)
- MOBP (myelin associated oligodendrocyte basic protein)
- MYRIP (myosin VIIA and Rab interacting protein)
- MYADM (myeloid associated differentiation marker)
- WASL (WASP like actin nucleation promoting factor)
- MYO1A (myosin IA)
- MED28 (mediator complex subunit 28)
- PDLIM2 (PDZ and LIM domain 2)
- SLC2A1 (solute carrier family 2 member 1)
- LLGL2 (LLGL scribble cell polarity complex component 2)
- ANLN (anillin, actin binding protein)
- LANCL2 (LanC like glutathione S-transferase 2)
- LLGL1 (LLGL scribble cell polarity complex component 1)
- LASP1 (LIM and SH3 protein 1)
- UTRN (utrophin)
- TRPV4 (transient receptor potential cation channel subfamily V member 4)
- GYS2 (glycogen synthase 2)
- CAPN2 (calpain 2)
- SPTB (spectrin beta, erythrocytic)
- DSTN (destrin, actin depolymerizing factor)
- EPB41 (erythrocyte membrane protein band 4.1)
- GSN (gelsolin)
- MYH9 (myosin heavy chain 9)
- PLS1 (plastin 1)
- SPTBN1 (spectrin beta, non-erythrocytic 1)
